Organism: Mus musculus
Source: Gene Ontology annotations
Aspect: biological process
Evidence codes: IMP mutant phenotype

Genes annotated directly (2):
- Ssbp3 (single-stranded DNA binding protein 3): involved in, IMP PMID:15857913
- Lhx1 (LIM homeobox protein 1): involved in, IMP PMID:14695376

GO term: positive regulation of anterior head development
Any process that activates or increases the frequency, rate or extent of anterior head development.
Identifier: GO:2000744
Parent terms: is a positive regulation of developmental process; is a regulation of anterior head development
Regulates: positively regulates anterior head development
